Organism: Canis lupus familiaris
Source: Gene Ontology annotations
Aspect: biological process
Evidence codes: IEA electronic annotation

Genes annotated directly (2):
- CYP2W1 (cytochrome P450 family 2 subfamily W member 1): involved in, IEA
- LOC610105 (cytochrome P450 2K6-like): involved in, IEA

GO term: aflatoxin metabolic process
The chemical reactions and pathways involving aflatoxin, a fungal metabolite found as a contaminant in moldy grains that induces liver cancer. Aflatoxin induces a G to T transversion at codon 249 of p53, leading to its inactivation. Aflatoxin is converted to a chemical carcinogen by P450.
Identifier: GO:0046222
Synonyms: aflatoxin metabolism
Parent terms: is a mycotoxin metabolic process
